# calcium-dependent protein serine/threonine phosphatase regulator activity

Organism: Rattus norvegicus
Source: Gene Ontology annotations
Aspect: molecular function
Evidence codes: IBA biological aspect of ancestor; ISO sequence orthology

Binds to and modulates of the activity of the enzyme calcium-dependent protein serine/threonine phosphatase.

Genes annotated directly (1):
- Ppp3r2 (protein phosphatase 3, regulatory subunit B, beta): enables, IBA; ISO

Genes annotated directly: enables, IBA (4):
- Ppp3r1 (protein phosphatase 3, regulatory subunit B, alpha)
- Rcan1 (regulator of calcineurin 1)
- Rcan2 (regulator of calcineurin 2)
- Rcan3 (regulator of calcineurin 3)

Identifier: GO:0008597
Parent terms: is a protein phosphatase regulator activity
